Factor: A0A023HHK9
Species: Homo sapiens
Database: GTRD 20.06
Method: at least one ChIP-seq meta-cluster of the factor in the promoter, -1000 to +100 bp from the transcription start site

Bound genes (212):
MTCO1P17, LOC122526780, EEF1D, MT-TA, SFXN5, MUC20, RAB4A-AS1, CCDC106, RBL1, ENSG00000269761, ENSG00000227036, MT-TL1, C15orf61, POLR2L, LINC02263, MIR4486, LOC124904542, TMED2, MT-ND1, HAGH, MT-TW, TFPI, SECISBP2L, C1QTNF6, PSMD9,
IQCH-AS1, PLCG1, DGKB, CHD3, ENSG00000239528, IER3IP1, RNA5SP267, LOC100421246, CTAGE1, MTCO3P12, AC026765.2, UTRN, ENSG00000267228, RPRD1A, PFKP, ATAD2, INTU, INO80B-WBP1, ENSG00000266953, TMEM116, INO80B, PPP1R10, SNHG7, TMEM39B, ATAD3A,
BNIP1, FRG1-DT, HOXB3, LINC02173, CCDC183-AS1, TRAK1, FRG1, FAHD1, MT-TI, ENSG00000226034, ENSG00000251279, SYN2, LOC101929609, SYT7, NBPF1, KIAA0753, RANGAP1, NIFKP4, TBCD, RAB4A, ENSG00000217408, ATPAF1, IPO13, ADAMTS3, AC254629.1,
AC015813.1, LOC105370473, TIGD5, ENSG00000270593, RNPEP, SPRED3, RNA5SP145, LINC03110, TSPAN4, TRIB3, PUM3, TSNARE1, GTF3A, NENFP1, DUS2, DNAJC9, IFT38, PODNL1, ZDHHC4, RCC1, AC023310.4, DCAKD, POLE3, ENSG00000280349, ZNF440,
GPR61, GEMIN5, MCTP2, BMF, PTK2, PPP1R12A, Y_RNA, COL5A1, AC103855.3, ATP1A1-AS1, UBOX5, AZIN1, ENSG00000271490, MIR3123, PXMP2, SRCAP-AS1, RNF185, RNU6-430P, AC112693.3, FRG1CP, ZFP69B, SLC30A5, ENSG00000255519, AC004828.1, TEAD4,
AC099542.1, USP30, RBMS1, COX5A, AC022784.6, ENSG00000250666, RPL3, PLEKHJ1, MND1, MT-CYB, ATR, AC012055.1, MYH11, METTL25, TCEAL8P1, HSPA12A, RNA5SP455, HDAC6, FRG1HP, SPHK2, MT-RNR1, DHX30, NYNRIN, MT-TC, ENSG00000230021,
ENSG00000258271, SRCAP, FASTKD5, MT-ND2, WDR24, ABHD6, FGD2, GUSB, C9orf43, AC025271.4, NPHP4, MT-TN, HOXB-AS3, ENSG00000256950, ERP29, TXNDC17, PRMT5, CTH, ENSG00000186301, MT-TY, B4GALT5, IGHV3-76, CHMP6, TMEM248, AC012254.1,
SNX16, SNORD43, ENSG00000260657, POLE, GALNTL5, CROCCP2, INPP1, AGTR1, MT-TM, MT-TF, NBAS, RN7SL98P, RFC3, SETDB1, UBE2Q2, ATXN2, ENSG00000251184, DNAJB6P5, NDUFV2, USP17L18, MT-TQ, MT-CO1, AQP1, EGFLAM, DOCK10,
CNTFR-AS1, ERLIN1, AC105935.1, ENSG00000266906, RNA5SP351, AC134682.1, AC022154.1, ATP7B, RPL30P16, TNFAIP3, ENSG00000256632, GSPT1
